chitin metabolic process (GO:0006030)
Drosophila melanogaster, FlyEnrichr library GO Biological Process 2018

Set type: genes annotated to a Gene Ontology biological process

Genes (22):
kkv, Idgf3, Cht5, Idgf6, Idgf4, Cht9, Cht7, Cht2, Cht4, knk, Cht6, Cht11, Cht10, rtv, Cht8, Idgf5, exp, CG8460, Idgf2, Cht12, reb, Idgf1
